protein serine/threonine kinase inhibitor activity (GO:0030291)
Homo sapiens, miEAA, GO Annotations indirect mature

microRNAs (269):
hsa-miR-8064, hsa-miR-6807-5p, hsa-miR-548t-5p, hsa-miR-31-3p, hsa-miR-4791, hsa-miR-5690, hsa-miR-6499-3p, hsa-miR-451b, hsa-miR-382-3p, hsa-miR-6776-3p, hsa-miR-503-5p, hsa-miR-190b-5p, hsa-miR-658, hsa-miR-22-3p, hsa-miR-497-5p, hsa-miR-548e-5p, hsa-miR-2355-5p, hsa-miR-5009-3p, hsa-miR-379-3p, hsa-miR-125a-5p, hsa-miR-374b-5p, hsa-miR-3201, hsa-miR-558, hsa-miR-875-3p, hsa-miR-140-5p,
hsa-miR-138-5p, hsa-miR-6734-3p, hsa-miR-661, hsa-miR-4696, hsa-miR-154-5p, hsa-miR-378a-3p, hsa-miR-3939, hsa-miR-3175, hsa-miR-374b-3p, hsa-miR-7-2-3p, hsa-miR-302a-3p, hsa-miR-105-5p, hsa-miR-5700, hsa-miR-196b-5p, hsa-miR-494-3p, hsa-miR-520e-3p, hsa-miR-365a-3p, hsa-miR-380-3p, hsa-miR-548ax, hsa-miR-3925-3p, hsa-miR-589-3p, hsa-miR-6822-5p, hsa-miR-6834-3p, hsa-miR-6824-3p, hsa-miR-378e,
hsa-miR-3916, hsa-miR-548ao-5p, hsa-miR-302d-3p, hsa-miR-3116, hsa-miR-377-5p, hsa-miR-8063, hsa-miR-519d-3p, hsa-miR-409-3p, hsa-miR-4686, hsa-miR-7-1-3p, hsa-miR-6887-3p, hsa-miR-4495, hsa-miR-181a-5p, hsa-miR-302e, hsa-miR-206, hsa-miR-378i, hsa-miR-6817-3p, hsa-miR-4749-5p, hsa-miR-378h, hsa-miR-4261, hsa-miR-4449, hsa-miR-27a-3p, hsa-miR-31-5p, hsa-miR-15b-5p, hsa-miR-190a-3p,
hsa-miR-15a-5p, hsa-miR-185-3p, hsa-miR-1825, hsa-miR-190a-5p, hsa-miR-195-5p, hsa-miR-23a-3p, hsa-miR-194-5p, hsa-miR-4643, hsa-miR-34a-5p, hsa-miR-4742-3p, hsa-miR-411-3p, hsa-miR-6504-3p, hsa-miR-4267, hsa-miR-6722-3p, hsa-miR-6775-3p, hsa-miR-6715b-5p, hsa-miR-596, hsa-miR-4639-3p, hsa-miR-5585-5p, hsa-miR-1-3p, hsa-miR-766-3p, hsa-miR-375-3p, hsa-miR-449b-3p, hsa-miR-6842-3p, hsa-miR-6849-3p,
hsa-miR-4499, hsa-miR-520a-3p, hsa-miR-6805-5p, hsa-miR-203a-3p, hsa-miR-188-5p, hsa-miR-184, hsa-miR-3160-3p, hsa-miR-6715b-3p, hsa-miR-744-5p, hsa-miR-185-5p, hsa-miR-6086, hsa-miR-122-5p, hsa-miR-148a-3p, hsa-miR-1277-3p, hsa-miR-526b-3p, hsa-miR-4275, hsa-miR-4695-5p, hsa-miR-3679-3p, hsa-miR-5582-5p, hsa-miR-340-5p, hsa-miR-4722-5p, hsa-miR-378d, hsa-miR-372-3p, hsa-miR-4734, hsa-miR-486-5p,
hsa-miR-424-5p, hsa-miR-4715-5p, hsa-miR-496, hsa-miR-302c-3p, hsa-miR-542-3p, hsa-miR-106b-5p, hsa-miR-199a-3p, hsa-miR-8085, hsa-miR-607, hsa-miR-326, hsa-miR-21-5p, hsa-miR-7110-3p, hsa-miR-148b-3p, hsa-miR-4763-3p, hsa-miR-4768-3p, hsa-miR-6721-5p, hsa-miR-27a-5p, hsa-miR-24-2-5p, hsa-miR-29b-3p, hsa-miR-4804-3p, hsa-miR-4772-3p, hsa-miR-3646, hsa-miR-4524a-5p, hsa-miR-6835-3p, hsa-miR-4638-3p,
hsa-miR-6866-3p, hsa-miR-602, hsa-miR-6794-3p, hsa-miR-548az-5p, hsa-miR-4999-3p, hsa-miR-422a, hsa-miR-520b-3p, hsa-miR-6838-5p, hsa-miR-1909-3p, hsa-miR-4706, hsa-miR-548g-3p, hsa-miR-126-5p, hsa-miR-519d-5p, hsa-miR-378c, hsa-miR-335-5p, hsa-miR-520f-3p, hsa-miR-646, hsa-miR-10b-5p, hsa-miR-26b-5p, hsa-miR-455-3p, hsa-miR-6778-3p, hsa-miR-19b-3p, hsa-miR-4662a-5p, hsa-miR-149-3p, hsa-miR-125b-5p,
hsa-miR-92b-3p, hsa-miR-19a-3p, hsa-miR-4480, hsa-miR-4720-3p, hsa-miR-3191-5p, hsa-miR-4668-3p, hsa-miR-1914-5p, hsa-miR-520h, hsa-miR-132-3p, hsa-miR-425-5p, hsa-miR-545-3p, hsa-miR-143-3p, hsa-miR-1306-5p, hsa-miR-6854-3p, hsa-miR-124-3p, hsa-miR-4796-3p, hsa-miR-1291, hsa-miR-93-3p, hsa-miR-6859-5p, hsa-miR-106a-5p, hsa-miR-518c-5p, hsa-miR-5011-5p, hsa-miR-4689, hsa-miR-4269, hsa-miR-520d-3p,
hsa-miR-1470, hsa-miR-2276-5p, hsa-miR-3125, hsa-miR-625-3p, hsa-miR-330-5p, hsa-miR-1277-5p, hsa-miR-302b-3p, hsa-miR-665, hsa-miR-215-5p, hsa-miR-93-5p, hsa-miR-25-5p, hsa-miR-103a-3p, hsa-miR-92a-3p, hsa-miR-3117-5p, hsa-miR-27b-3p, hsa-miR-373-3p, hsa-miR-487a-3p, hsa-miR-654-3p, hsa-miR-329-3p, hsa-miR-637, hsa-miR-486-3p, hsa-miR-16-5p, hsa-miR-6503-3p, hsa-miR-328-3p, hsa-miR-802,
hsa-miR-20a-5p, hsa-miR-192-3p, hsa-miR-1207-5p, hsa-miR-484, hsa-miR-365b-3p, hsa-miR-1252-3p, hsa-miR-99a-5p, hsa-miR-6851-3p, hsa-miR-6890-3p, hsa-miR-615-3p, hsa-miR-4757-3p, hsa-miR-133b, hsa-miR-520g-3p, hsa-miR-186-5p, hsa-miR-155-5p, hsa-miR-126-3p, hsa-miR-6886-3p, hsa-miR-17-5p, hsa-miR-1304-3p, hsa-miR-495-3p, hsa-miR-6873-3p, hsa-miR-138-1-3p, hsa-miR-378f, hsa-miR-1247-3p, hsa-miR-6731-5p,
hsa-miR-6840-3p, hsa-miR-378b, hsa-miR-6516-5p, hsa-miR-193b-3p, hsa-miR-548av-3p, hsa-miR-192-5p, hsa-miR-20b-5p, hsa-miR-4524b-5p, hsa-miR-708-5p, hsa-miR-1281, hsa-miR-451a, hsa-miR-647, hsa-miR-362-3p, hsa-miR-8485, hsa-miR-4487, hsa-miR-100-5p, hsa-miR-152-3p, hsa-miR-6764-3p, hsa-miR-520c-3p
